HLH domain binding (GO:0043398)
Rattus norvegicus, miEAA, GO Annotations indirect mature

microRNAs (7):
- rno-miR-138-5p
- rno-miR-140-5p
- rno-miR-199a-5p
- rno-miR-200a-3p
- rno-miR-34a-5p
- rno-miR-93-5p
- rno-miR-9a-5p
